Organism: Homo sapiens
Source: Enrichr library BioPlex 2017
Set type: proteins that physically interact with the named protein or belong to its complex
Resource: http://bioplex.hms.harvard.edu/

Genes (32):
- RAD51C (RAD51 paralog C)
- COPS5 (COP9 signalosome subunit 5)
- FDXR (ferredoxin reductase)
- BAG5 (BAG cochaperone 5)
- HSPA8 (heat shock protein family A (Hsp70) member 8)
- SNX1 (sorting nexin 1)
- COPS7B (COP9 signalosome subunit 7B)
- COPS3 (COP9 signalosome subunit 3)
- TAB1 (TGF-beta activated kinase 1 (MAP3K7) binding protein 1)
- HOOK3 (hook microtubule tethering protein 3)
- SNX5 (sorting nexin 5)
- COPS6 (COP9 signalosome subunit 6)
- CUL3 (cullin 3)
- UBXN1 (UBX domain protein 1)
- FBXL17 (F-box and leucine rich repeat protein 17)
- COPS2 (COP9 signalosome subunit 2)
- COPS7A (COP9 signalosome subunit 7A)
- SIMC1 (SUMO interacting motifs containing 1)
- HERC4 (HECT and RLD domain containing E3 ubiquitin protein ligase 4)
- STAT2 (signal transducer and activator of transcription 2)
- PRMT2IP (PRMT2 interacting protein)
- ABRAXAS2 (abraxas 2, BRISC complex subunit)
- MTO1 (mitochondrial tRNA translation optimization 1)
- MVK (mevalonate kinase)
- PSME4 (proteasome activator subunit 4)
- PRMT3 (protein arginine methyltransferase 3)
- GPS1 (G protein pathway suppressor 1)
- BCL2L11 (BCL2 like 11)
- DNAJB5 (DnaJ heat shock protein family (Hsp40) member B5)
- KIRREL1 (kirre like nephrin family adhesion molecule 1)
- COPS4 (COP9 signalosome subunit 4)
- PDCD2L (programmed cell death 2 like)

Gene list: KLHL10
